Organism: Homo sapiens
Source: Gene Ontology annotations
Aspect: biological process
Evidence codes: IBA biological aspect of ancestor

Genes annotated directly (3):
- EXOSC7 (exosome component 7): involved in, IBA
- EXOSC8 (exosome component 8): involved in, IBA
- EXOSC9 (exosome component 9): involved in, IBA

GO term: U5 snRNA 3'-end processing
Any process involved in forming the mature 3' end of a U5 snRNA molecule.
Identifier: GO:0034476
Synonyms: U5 snRNA 3' end processing
Parent terms: is a snRNA 3'-end processing
